Organism: Gallus gallus
Source: miEAA, miRBase Seed family mature

microRNAs (1):
- gga-miR-1787

microRNA set: GUUGUUU
